Shprintzen-Goldberg syndrome
Homo sapiens, GenCC gene-disease validity submissions

Identifier: MONDO:0008426

Genes (2):
- SKI (SKI proto-oncogene): definitive (autosomal dominant, Ambry Genetics); definitive (autosomal dominant, ClinGen) PMID:10906458 PMID:23023332; strong (autosomal dominant, Genomics England PanelApp); strong (autosomal dominant, Labcorp Genetics (formerly Invitae)) PMID:23023332 PMID:23103230; 3 more
- FBN1 (fibrillin 1): limited (unknown, Labcorp Genetics (formerly Invitae)) PMID:8563763 PMID:19293843

Shown not to apply (1):
- FBN1 : disputed evidence (autosomal dominant, ClinGen) PMID:8563763 PMID:16333834
